Organism: Homo sapiens
Source: Harmonizome dataset NURSA Protein Complexes
Set type: protein complex
Association: protein-protein complex associations by identification of protein in complex recovered using IP-MS
Measurement: protein complex by immuno-precipitation followed by mass spectrometry

Genes (101):
ADAMTS1, AHNAK, CAPRIN1, CBR1, CLCF1, DBT, DCD, DDX17, DDX21, DDX3Y, DDX5, DDX52, DHX9, DLAT, DLST, DSP, EBNA1BP2, EIF4A1, EML2, EML4, EXOSC3, FBXO28, FHL3, FUS, GAPDH,
GNL3, GPATCH4, GSTP1, HNRNPA2B1, HNRNPK, HSP90AB1, HSPA1A, HSPA1L, HSPA5, HSPA8, HSPB1, MKI67, MT1F, NDRG1, NONO, NPM1, NUCLEOLIN, OR5T1, PABPC1, PCBP1, PCBP2, PDHX, PGAP1, POLDIP3, PSPC1,
RBBP4, RBM14, RBM6, RBMX, RFC2, RFC4, RPL10A, RPL11, RPL13, RPL14, RPL15, RPL18, RPL22, RPL23, RPL24, RPL27, RPL27A, RPL3, RPL31, RPL7, RPL7A, RPL8, RPLP0, RPLP2, RPS13,
RPS14, RPS15A, RPS16, RPS18, RPS19, RPS2, RPS25, RPS3, RPS4Y1, RPS5, RPS7, RPS8, RPS9, RUVBL2, SFPQ, SHROOM3, SYNCRIP, TARDBP, TOP2A, TOP2B, TRIM21, TRIP13, TUBA1C, TUBB, UBC,
UBQLN1

Gene list: BL7623 (EML4)
